# Early-onset anterior polar cataract

Organism: Homo sapiens
Source: Orphanet rare diseases and associated genes

Associated genes (4):
- CRYAA (crystallin alpha A): disease-causing germline mutation(s), PMID:22065922
- CRYBA2 (crystallin beta A2): disease-causing germline mutation(s), PMID:23508780
- CRYBB3 (crystallin beta B3): disease-causing germline mutation(s), PMID:23508780
- CRYGB (crystallin gamma B): disease-causing germline mutation(s), PMID:23288985

Identifier: ORPHA:98988
Parent terms: is a Early-onset partial cataract
